Compound: GALANGIN
Species: Homo sapiens
Database: Probes & Drugs

Targets (35):
- HSD17B8 (hydroxysteroid 17-beta dehydrogenase 8): biochemical pActivity 4.0
- MEN1 (menin 1): biochemical pActivity 4.68
- ADORA3 (adenosine A3 receptor): antagonist; biochemical pActivity 5.5; cellular pActivity 5.5
- BCHE (butyrylcholinesterase): biochemical pActivity 5.16
- XDH (xanthine dehydrogenase): biochemical pActivity 5.75
- CYP19A1 (cytochrome P450 family 19 subfamily A member 1): cellular pActivity 4.0
- FTO (FTO alpha-ketoglutarate dependent dioxygenase): biochemical pActivity 4.72
- CYP2C19 (cytochrome P450 family 2 subfamily C member 19): biochemical pActivity 5.4
- CYP2C9 (cytochrome P450 family 2 subfamily C member 9): biochemical pActivity 5.5
- MAPT (microtubule associated protein tau): biochemical pActivity 4.85
- TRPC5 (transient receptor potential cation channel subfamily C member 5): blocker; biochemical pActivity 6.35; cellular pActivity 6.35
- PPARG (peroxisome proliferator activated receptor gamma): biochemical pActivity 5.25
- CYP1B1 (cytochrome P450 family 1 subfamily B member 1): biochemical pActivity 8.06
- DPP3 (dipeptidyl peptidase 3): biochemical pActivity 4.63
- ADORA1 (adenosine A1 receptor): antagonist; biochemical pActivity 6.06
- CA4 (carbonic anhydrase 4): biochemical pActivity 6.25
- P4HB (prolyl 4-hydroxylase subunit beta): cellular pActivity 5.23
- ACHE (acetylcholinesterase (Yt blood group)): biochemical pActivity 6.0
- CYP2D6 (cytochrome P450 family 2 subfamily D member 6 (gene/pseudogene)): biochemical pActivity 4.7
- CA12 (carbonic anhydrase 12): biochemical pActivity 7.38
- TIMM23 (translocase of inner mitochondrial membrane 23): biochemical pActivity 5.07
- TIMM10 (translocase of inner mitochondrial membrane 10): biochemical pActivity 4.45
- ABCB1A: biochemical pActivity 5.23
- ABCB1 (ATP binding cassette subfamily B member 1): biochemical pActivity 5.23
- MAOA (monoamine oxidase A): biochemical pActivity 6.89
- KMT2A (lysine methyltransferase 2A): biochemical pActivity 4.68
- CYP1A2 (cytochrome P450 family 1 subfamily A member 2): biochemical pActivity 7.4
- MAOB (monoamine oxidase B): biochemical pActivity 5.44
- ADORA2B (adenosine A2b receptor): biochemical pActivity 6.01
- CYP3A4 (cytochrome P450 family 3 subfamily A member 4): biochemical pActivity 4.8
- AURKB (aurora kinase B): biochemical pActivity 5.01
- CYP1A1 (cytochrome P450 family 1 subfamily A member 1): biochemical pActivity 7.11
- ADORA2A (adenosine A2a receptor): antagonist; biochemical pActivity 6.0; cellular pActivity 4.74
- CA7 (carbonic anhydrase 7): biochemical pActivity 7.61
- ATP2A1 (ATPase sarcoplasmic/endoplasmic reticulum Ca2+ transporting 1): biochemical pActivity 5.05
